Stomach Neoplasms
Homo sapiens, DisGeNET, all sources

UMLS: C0038356
Class: Neoplastic Process

Score 0.3 or more (297):
ERBB2, APC, FGFR2, PIK3CA, KLF6, MUTYH, CASP10, CDH1, IRF1, MET, ATM, CDKN1A, TP53, KRAS, CDKN2A, ERBB3, AXIN2, DLC1, RUNX3, CDK4, IL1B, MTHFR, PTGS2, STAT3, BAP1,
EGFR, BIRC5, IL1RN, TYMS, TNF, POLR1H, CCND1, GKN1, TYMP, FHIT, GAST, MUC1, IL6, MMP7, MAPK1, PRNP, RHOA, BRAF, CD44, ACE, DPYD, HMOX1, IGFBP3, JUN, MYC,
SERPINE1, PPARG, MAPK3, TWIST1, UMPS, XRCC1, PSCA, CHFR, REG4, HOTAIR, AHR, BIRC2, CAV1, CDH2, CDKN1B, CKB, CLDN3, DNMT1, DNMT3B, HBEGF, ERCC2, GSTP1, HRAS, KISS1, LGALS3,
SMAD4, MMP10, NPM1, PHB1, PLAU, KLK10, PTPRG, RPL15, SOD2, TIMP3, MIA, ARL6IP5, PYCARD, WWOX, KRT20, XAF1, FAT4, LRRC3B, DCBLD2, ACTC1, PLIN2, ADRB1, ADRB2, AFP, AGTR2,
ALB, ALDH1A3, ALDOB, ALOX5, ANXA5, APEX1, APOA1, AREG, ALDH7A1, ATR, BCL2L1, BDNF, BID, BLVRB, BMP2, BMP7, BNIP3, CA1, CA2, CASP8, CDKN2D, CTSC, CLCN3, CLN3, CST1,
CTNNA2, CTSL, CYP2A6, DDB1, GADD45A, DES, DPAGT1, ECHS1, ECM1, EEF1A1, EEF1A2, ENO1, ERCC1, F2R, FBP1, FGG, FKBP2, FYN, GLI3, HNRNPL, HOXA2, HSPA8, HSPB1, HSPD1, HTR1A,
ICAM2, ID4, IDH3B, IGFBP7, IL6R, CXCL8, TNFRSF9, ING1, ITGA5, KRT8, FADS1, M6PR, MARK1, MLF1, KMT2A, MSX1, MT2A, MUC6, MX1, NDUFA2, NDUFS1, NDUFV1, NOS3, NOTCH2, NT5E,
PA2G4, SERPINB2, PAX6, PDHA1, PGAM1, SERPINA1, PLAGL1, POLE, PPIA, PPIC, PPP2R1A, PTPA, PREP, PRKAA1, PRKAB1, PRKCB, MAPK8, PTPRF, RAD23A, RARB, RARRES1, RBP1, RBP4, RGS2, RORA,
RPL13, RPL18, RPS6, RPS15, RPS19, RPS21, RPS26, RXRB, SLC1A2, SNAI1, SNRPB, SPRR2A, SREBF2, TBX3, TFAP2C, TGFA, THBD, TPM3, XRCC3, ZNF177, TAF15, SYMPK, ARID1A, ITGA8, CST7,
PLPP1, AKR1C3, IRS2, TNFSF9, SUCLG1, FCGBP, SELENBP1, SLC16A3, RRP9, AURKB, IL32, WDR46, TMEM63A, MTSS1, SCRN1, TRAP1, EBI3, MSLN, CNPY2, FST, NOP56, CCT7, WIF1, CHEK2, FAM168A,
BOP1, PRDX5, SERBP1, ZBTB20, GREM1, ACAD8, SNX5, FILIP1, PRPF19, MRPS18B, MRPL13, ABT1, CPSF1, COPS7A, UBXN1, ZNF593, PLCE1, GMPR2, UBR5, HIKESHI, NBAS, POLR3K, PTOV1, RNF43, NAXD,
EXOSC5, RANBP10, KMT2C, HRH4, MRPS11, FSD1, EPHX3, PUS1, ULBP2, URM1, ARFGAP2, ZNF559, KISS1R, SPZ1, TUBA1C, MIR22HG, ZNF160, MBD3L2, ATP6V0D2, PRR5-ARHGAP8, ZNF667-AS1, CCAT1

Score 0.1 to 0.3 (33):
TFF1, REG1A, IL6ST, ANXA1, TXNIP, MLH1, CTNNB1, TERT, AKT1, MSH2, PDGFRA, DCC, KIT, SRC, FLCN, BUB1, BUB1B, CDKN2B, EP300, FGFR3, MSH6, HIF1A, MC1R, MGMT, MITF,
NRAS, SDHA, SDHB, SDHC, VEGFA, POT1, TERF2IP, ACD

Score below 0.1, mostly text-mined (490):
PTEN, NFKB1, CDX2, GSTM1, MMP9, VEGFC, CASP3, GSTT1, MMP2, NOS2, PGC, ABCB1, SPP1, CLDN4, SOX2, TGFB1, HPSE, PTP4A3, ANGPT2, FASLG, ZFHX3, CCKBR, CYP2E1, E2F1, FLT1,
GLI1, NR4A1, IL1A, MAD2L1, MUC2, MUC4, MUC5AC, OGG1, SERPINB5, PLAUR, RELA, SHH, SSTR3, AURKA, TFF2, WNT2, CXCR4, POSTN, PPP1R1B, MIR21, H3P10, FAS, ASCL2, BAX, BCL2,
BRCA1, CASP6, CD9, CD34, CEACAM5, CYP2C19, EPHB2, EZH2, FOLR1, PDIA3, HDAC1, HGF, HLA-DQB1, IGF1R, IL10, IL18, KRT19, LEP, LEPR, SMAD3, MAGEA1, MBL2, MDM2, MMP1, MMP14,
NGFR, PLA2G2A, POU5F1, PTCH1, CXCL12, SELE, HLTF, SP1, TEK, TGFBR1, TIMP2, WNT5A, WNT8B, PRDM2, SEM1, TNFRSF6B, CFLAR, KLF4, ADIPOQ, ADAMTS1, RASSF1, KLRK1, GHRL, CIAPIN1, TP53INP1,
MIR222, MIR27A, MIR196B, NAT2, ADAM10, ADH7, ADRA1A, ADRA2B, AP2A1, AGT, AGTR1, ALDH3A1, ANGPT1, ANXA2, ANXA4, ANXA7, APAF1, APOE, AR, RHOC, RND3, ARHGDIB, ASPH, ATOH1, BAD,
BAK1, BDKRB1, BDKRB2, BGN, CEACAM1, BRS3, CA9, DDR1, CASP2, CASP7, RUNX1, CBFB, CCNA2, CCND2, CCNG2, CD247, CD80, CD40LG, CD81, CDC20, CDC25C, CHEK1, FOXN3, CMA1, CCR7,
COL1A2, MAPK14, CSNK1D, CSNK1E, CCN2, CXADR, DACH1, DAPK1, DCN, DDIT3, DEFB4A, DNMT3A, DUSP1, E2F4, EDNRA, EFNA1, EFNB1, EFNB2, EGF, EPHA2, ELAVL1, ENDOG, EPHB6, EREG, ESR1,
F3, F8, FAP, FBLN1, FGF7, FHL1, VEGFD, FLT4, FN1, FOS, MTOR, FRZB, NR5A2, XRCC6, GATA3, GATA4, GATA6, GJB2, GPI, GPR42, GRIN2B, GSK3B, GSPT1, HOXA10, HPGD,
HSD17B2, HSPA1B, HSPA5, ICAM1, ID1, ID3, CFI, IFNGR2, CCN1, RBPJ, IL2, IL11, IL12A, IL12B, INPPL1, INSIG1, PDX1, IRAK1, ITGB1, ITPR3, KCNA5, KCNH1, KCNH2, KDR, KRT18,
RPSA, LGALS3BP, LGALS7, LOX, LOXL2, LTA, EPCAM, MAGEA3, MAL, MCL1, MCM7, MGAT5, MIF, MKI67, MMP11, MOS, MPO, MRE11, ABCC1, NR4A2, CEACAM6, NEDD4, GNE, NME1, NNMT,
NPR1, OPCML, PCNA, PFKFB1, PFKFB2, PFKFB3, PFKFB4, PIK3CG, PITX1, PKD1, PLCG2, PLK1, POU2F1, PRKCA, PRKDC, KLK6, HTRA1, PSMD10, PTGS1, PTK2, PTPRA, PTPRZ1, RB1, UPF1, RNASE1,
RPL6, RPS13, RPS27, S100A6, S100A8, S100A11, SAT1, CCL2, CCL5, CCL17, CCL22, CXCL5, SDC1, SDHD, SELL, SFRP1, SIAH1, SLC4A2, SLC5A5, SLPI, SMO, SPINK1, SRF, SSAV1, SSTR4,
HSPA13, STK11, TAC1, TACC1, TAFAZZIN, TCF7L2, CRIPTO, TERF1, TERF2, TFAP2A, TFF3, TGFBR2, TH, THBS1, THY1, TIA1, TIMP1, TLR2, TOP2A, TP53BP2, TPR, TRPC6, TUBB2A, UPP1, VCAM1,
WNT1, WNT2B, XDH, XRCC4, YES1, ZIC1, FZD5, HMGA2, TKTL1, FZD4, NR0B2, RECK, PPM1D, IFITM1, TNFSF11, BECN1, HRK, ADAM23, FADD, PROM1, BTRC, SOCS3, MTA1, PDCD5, LPAR2,
PTTG1, PIWIL1, RPL23, PAGE4, GDF15, TP53I11, AKAP12, RASSF2, EIF4A3, RBX1, REC8, PDCD6, ARPC1B, LRPPRC, TNK2, ST3GAL6, YAP1, PRMT5, HTATIP2, ARID3B, IGF2BP3, CXCR6, IQGAP2, LILRB1, MAGED2,
KIF2C, TRAK1, SULF1, RHOBTB2, CLCF1, NNT, LPAR3, DAPK2, TMEFF2, CADM1, PRKD2, NELFB, SOSTDC1, SETBP1, KLK13, TINF2, GNL3, FOXD3, NOX1, FOXP1, B3GAT1, CACYBP, DKK3, DHDH, TRAC,
COMMD5, KLK12, IGK, ADIPOR1, CLDN18, MZB1, DACT1, ZFR, RAB23, FXYD5, UGT1A10, UGT1A9, MPHOSPH8, TRPM7, PGPEP1, BPNT2, PINX1, CDCA8, IMP3, FBXW7, LAPTM4B, URGCP, LIMS2, CNDP2, RPRM,
KCMF1, CTNNBIP1, ADAMTS9, ACKR3, AICDA, PCDH10, HIVEP3, LGR6, BACH2, SOX17, FA2H, ADIPOR2, NEIL1, VASH2, MYCT1, TET1, COL18A1, ABHD11, DYNLRB1, MIEN1, SPPL2A, ZNF382, TNS4, TSPYL5, PGAP3,
CAVIN3, MRGPRX3, MRGPRX4, B4GALNT2, GPR151, CLDN23, GATA5, IGSF11, OXER1, DDX53, BICDL3P, DNAJB1P1, GPRC6A, MRGPRX1, TRIM59, ANKRD33, NCR3LG1, MIR145, MIR146A, MIR15A, MIR16-1, MIR196A2, MIR200B, MIR200C, MIR223,
MIR25, MIR301A, VN1R17P, GPR166P, MIR135B, MIR337, MIR487A, PGA3, LGALS7B, MIR567, MIR589, MIR1226, NNT-AS1, ZFPM2-AS1, PERCC1
